# AZD-6482

Organism: Homo sapiens
Source: DSigDB
Evidence: kinase inhibitor profiling, LINCS panel

Targets (8):
- FLT3 (fms related receptor tyrosine kinase 3): 13.0% of control activity at 10uM
- MTOR (mechanistic target of rapamycin kinase): 11.0% of control activity at 10uM
- PIK3C2B (phosphatidylinositol-4-phosphate 3-kinase catalytic subunit type 2 beta): 0.4% of control activity at 10uM
- PIK3C2G (phosphatidylinositol-4-phosphate 3-kinase catalytic subunit type 2 gamma): 7.0% of control activity at 10uM
- PIK3CA (phosphatidylinositol-4,5-bisphosphate 3-kinase catalytic subunit alpha): 0.2% of control activity at 10uM; 0.4% of control activity at 10uM; 0.1% of control activity at 10uM; 4.2% of control activity at 10uM
- PIK3CB (phosphatidylinositol-4,5-bisphosphate 3-kinase catalytic subunit beta): 0.0% of control activity at 10uM
- PIK3CD (phosphatidylinositol-4,5-bisphosphate 3-kinase catalytic subunit delta): 0.0% of control activity at 10uM
- PIK3CG (phosphatidylinositol-4,5-bisphosphate 3-kinase catalytic subunit gamma): 0.1% of control activity at 10uM
